Organism: Candida tropicalis MYA-3404
Source: Gene Ontology annotations
Aspect: biological process
Evidence codes: IEA electronic annotation

Genes annotated directly: acts upstream of or within, IEA (9):
- CHK1 (Chk1p)
- NIK1 (Nik1p)
- PTP3 (tyrosine protein phosphatase)
- SKN7 (kinase-regulated stress-responsive transcription factor)
- SLN1 (Sln1p)
- SRR1 (Srr1p)
- SSK1 (mitogen-activated protein kinase kinase kinase)
- TRX1 (thioredoxin)
- YPD1 (Ypd1p)

GO term: phosphorelay signal transduction system
A conserved series of molecular signals found in prokaryotes and eukaryotes; involves autophosphorylation of a histidine kinase and the transfer of the phosphate group to an aspartate that then acts as a phospho-donor to response regulator proteins.
Identifier: GO:0000160
Synonyms: histidyl-aspartyl phosphorelay
Parent terms: is a intracellular signal transduction
Child terms with annotated genes: osmosensory signaling via phosphorelay pathway (2)
